Decreased mitogen-induced T-cell proliferation
Homo sapiens, Human Phenotype Ontology gene annotations

Abnormal decrease of T cell proliferation in response to mitogenic stimuli. This is commonly measured through intracellular expression of Ki67, decreasing surface expression of carboxyfluorescein diacetate (CFSE), or 3H-thymidine incorporation. Length of incubation, specific stimulus and strength of stimulation may vary between laboratories.

Identifier: HP:0031381
Synonyms: Decreased lymphocyte proliferation in response to mitogen; Reduced lymphocyte proliferation to mitogen
Parent terms: is a Abnormal T cell proliferation
Child terms with annotated genes: Impaired phytohemagglutinin-induced T lymphocyte transformation (22); Decreased anti-CD3/28-induced T-cell proliferation (15)

Genes with this phenotype in their diseases (24):
- SYK (spleen associated tyrosine kinase): immunodeficiency 82 with systemic inflammation (OMIM:619381, 1/6)
- RAG1 (recombination activating 1): T-B-NK+  severe combined immunodeficiency due to complete RAG1/2 deficiency (ORPHA:331206, frequent)
- KNSTRN (kinetochore localized astrin (SPAG5) binding protein): Combined immunodeficiency with facio-oculo-skeletal anomalies (ORPHA:221139, frequent)
- RASGRP1 (RAS guanyl releasing protein 1): immunodeficiency 64 (OMIM:618534, 1/1)
- FOXN1 (forkhead box N1): T-cell immunodeficiency with thymic aplasia (ORPHA:83471, very frequent)
- RFX5 (regulatory factor X5): Immunodeficiency by defective expression of MHC class II (ORPHA:572, occasional)
- CD27 (CD27 molecule): lymphoproliferative syndrome 2 (OMIM:615122)
- PNP (purine nucleoside phosphorylase): purine nucleoside phosphorylase deficiency (OMIM:613179, 1/1)
- MGAT2 (alpha-1,6-mannosyl-glycoprotein 2-beta-N-acetylglucosaminyltransferase): MGAT2-CDG (ORPHA:79329, occasional)
- ZAP70 (zeta chain of T cell receptor associated protein kinase 70): Combined immunodeficiency due to ZAP70 deficiency (ORPHA:911, very frequent)
- AK2 (adenylate kinase 2): reticular dysgenesis (OMIM:267500, 1/1)
- IL2RG (interleukin 2 receptor subunit gamma): T-B+NK- severe combined immunodeficiency due to gamma chain deficiency (ORPHA:276, very frequent)
- RFXANK (regulatory factor X associated ankyrin containing protein): Immunodeficiency by defective expression of MHC class II (ORPHA:572, occasional)
- CIITA (class II major histocompatibility complex transactivator): Immunodeficiency by defective expression of MHC class II (ORPHA:572, occasional)
- EXTL3 (exostosin like glycosyltransferase 3): Skeletal dysplasia-T-cell immunodeficiency-developmental delay syndrome (ORPHA:508533, frequent)
- PIK3CD (phosphatidylinositol-4,5-bisphosphate 3-kinase catalytic subunit delta): Combined immunodeficiency with facio-oculo-skeletal anomalies (ORPHA:221139, frequent)
- IL7R (interleukin 7 receptor): T-B+NK+ severe combined immunodeficiency due to IL-7Ralpha deficiency (ORPHA:169154, frequent)
- CD3D (CD3 delta subunit of T-cell receptor complex): T-B+NK+ severe combined immunodeficiency due to CD3delta/CD3epsilon/CD3zeta deficiency (ORPHA:169160, frequent)
- CD247 (CD247 molecule): T-B+NK+ severe combined immunodeficiency due to CD3delta/CD3epsilon/CD3zeta deficiency (ORPHA:169160, frequent)
- RFXAP (regulatory factor X associated protein): Immunodeficiency by defective expression of MHC class II (ORPHA:572, occasional)
- JAK3 (Janus kinase 3): T-B+NK- severe combined immunodeficiency due to JAK3 deficiency (ORPHA:35078, very frequent)
- IKBKB (inhibitor of nuclear factor kappa B kinase subunit beta): severe combined immunodeficiency due to IKK2 deficiency (OMIM:615592, 2/4)
- CD3E (CD3 epsilon subunit of T-cell receptor complex): T-B+NK+ severe combined immunodeficiency due to CD3delta/CD3epsilon/CD3zeta deficiency (ORPHA:169160, frequent)
- RAG2 (recombination activating 2): T-B-NK+  severe combined immunodeficiency due to complete RAG1/2 deficiency (ORPHA:331206, frequent)

Genes in whose patients this phenotype was looked for and not seen (3):
- IKBKG (inhibitor of nuclear factor kappa B kinase regulatory subunit gamma): ectodermal dysplasia and immunodeficiency 1 (OMIM:300291, 0/1)
- RNU6ATAC (RNA, U6atac small nuclear): Mendez-Johnson immunoneurologic syndrome (OMIM:621585, 0/1)
- TOP2B (DNA topoisomerase II beta): B-cell immunodeficiency, distal limb anomalies, and urogenital malformations (OMIM:609296, 0/4)

Further genes annotated to more specific terms (19):
- COPG1 (coat protein complex I subunit gamma 1)
- MCM10 (minichromosome maintenance 10 replication initiation factor)
- RAC2 (Rac family small GTPase 2)
- TNFRSF9 (TNF receptor superfamily member 9)
- WAS (WASP actin nucleation promoting factor)
- MALT1 (MALT1 paracaspase)
- MYD88 (MYD88 innate immune signal transduction adaptor)
- TTC7A (tetratricopeptide repeat domain 7A)
- PTPRC (protein tyrosine phosphatase receptor type C)
- ITPR3 (inositol 1,4,5-trisphosphate receptor type 3)
- RMRP (RNA component of mitochondrial RNA processing endoribonuclease)
- DCLRE1C (DNA cross-link repair 1C)
- BCL11B (BCL11 transcription factor B)
- NHEJ1 (non-homologous end joining factor 1)
- KLHDC8B (kelch domain containing 8B)
- RELB (RELB proto-oncogene, NF-kB subunit)
- IL2RA (interleukin 2 receptor subunit alpha)
- STAT1 (signal transducer and activator of transcription 1)
- SLF2 (SMC5/6 complex localization factor 2)
